NP 5
Homo sapiens, Enrichr library DepMap CRISPR GeneDependency CellLines 2023

Set type: genes whose CRISPR knockout reduces the fitness of a cancer cell line
Resource: https://depmap.org/

Genes (247):
ABHD15, ADAM11, AGO1, ANKRD11, AQP7, ARHGAP9, ARID2, ARL4D, ARMC10, ARPP19, ASS1, ATP23, ATP5MC1, ATP5MC2, ATP5ME, ATP5MG, B3GAT2, BAP1, BBLN, BGLAP, BRI3, BRMS1, C16orf54, C1QTNF4, C2CD4D,
CACNB3, CATSPER1, CBFB, CBX1, CCDC43, CD276, CD82, CDC42SE1, CDCA3, CDK5RAP3, CDK6, CDS2, CEBPD, CEP43, CGAS, CIRSR, CKS2, CLDN19, CLK2, COXFA4, CPAMD8, CRYGD, CTDNEP1, CTNNB1, CYB561,
CYBRD1, DBF4B, DBI, DCAF6, DDA1, DERL2, DGKZ, DIP2B, DMRTA2, DNAJB6, DPPA5, DSCC1, EEFSEC, EPC2, EPOP, EXT1, FAM219A, FAM229A, FAM50A, FANCM, FBLIM1, FBLN7, FIS1, FKBP1A, FOSL2,
FOXK1, FOXO3, GCN1, GGT5, GJA3, GLRX3, H2AC8, H3C11, HAPLN2, HAPSTR1, HNF1B, HNRNPA1L2, HOXA9, HOXB5, HOXD13, HOXD9, HSD17B12, HSF1, HUS1, HYI, IER3, INHBE, INTS10, ISYNA1, ITGA6,
KATNB1, KCNC4, KCTD10, KIF18B, KLHL11, KMT2D, KRAS, KRT32, KRT33A, KRTAP17-1, KRTAP4-3, LAMTOR4, LARP4, LCE3A, LIN7C, LLPH, LYPD1, MARCHF4, MBNL1, MED10, MED15, MED19, MED24, METTL1, METTL17,
MEX3A, MIB1, MICOS10, MIPEP, MLX, MRPL14, MRPL19, MRPL50, MRPS35, MT1X, MT2A, MYBPC3, MYG1, MZT2A, NACA2, NASP, NCOA4, NDRG2, NFATC2IP, NFE2L3, NFKBIE, NISCH, NME2, NOS1AP, NPEPPS,
NR2C2AP, NUTM2A, OR10C1, OR4C46, OR4N2, P3H4, PABIR1, PACSIN3, PALB2, PARL, PCED1B, PCNX3, PDCD5, PDCD6IP, PDGFRA, PDZK1IP1, PEF1, PEX11B, PHC1, PHF12, PIGH, PLEKHM1, POC1A, POLE3, PRDX2,
PSD4, PSTK, PTPRU, PYM1, PYURF, RABL2A, RANBP1, RANBP3, RBM10, RCOR2, RGP1, RNF168, RNF41, RPP25L, RRP36, RSAD1, RUNX2, SCG5, SCNM1, SCRN2, SCTR, SCYL1, SEPSECS, SETD2, SETDB1,
SHE, SLC25A28, SLC25A38, SLC25A5, SMARCA4, SMIM7, SMUG1, SOWAHC, SRD5A3, ST3GAL1, STARD7, STN1, SYNCRIP, SYT13, TADA2A, TAF6L, TAFAZZIN, TBC1D28, TEKT2, TENT5A, TIMM8A, TMCO6, TMEM121B, TMEM230, TMSB10,
TNNT2, TRMT2A, TSPYL5, TUBB2B, TXNRD1, TYRO3, UBAP2L, UBE2S, UBR3, UBR5, UCHL5, VTI1B, WDR45, XRCC2, XYLT2, YJEFN3, YPEL1, YPEL3, ZAR1, ZFP36L2, ZNF143, ZNG1A
